Organism: Danio rerio
Source: Alliance of Genome Resources disease annotations
Evidence codes: IEA electronic annotation

Associated genes (2):
- spag1b (sperm associated antigen 1b): implicated via orthology, IEA based on SPAG1 (Hsa)
- spag1a (sperm associated antigen 1a): implicated via orthology, IEA based on SPAG1 (Hsa)

Disease: primary ciliary dyskinesia 28
A primary ciliary dyskinesia that is characterized by autosomal recessive inheritance with outer and inner dynein arm defect, recurrent upper and lower airway disease, bronchiectasis, and decreased fertility and has material basis in homozygous or compound heterozygous mutation in the SPAG1 gene on chromosome 8q22.
Identifier: DOID:0110607
Synonyms: CILD28; primary ciliary dyskinesia 28 with or without situs inversus; SPAG1-RELATED DISORDERS
Parent terms: is a primary ciliary dyskinesia
